Gene set: PMC193633-gb-2003-4-7-r46-s3.xls-up T U118-ACTC
Species: Homo sapiens
Database: Enrichr library Rummagene signatures
Study: PMC193633
Set type: gene sets mined from supplementary tables of open-access papers
Resource: https://rummagene.com/

Labelled up (105):
- AEBP1 (AE binding protein 1)
- AGER (advanced glycosylation end-product specific receptor)
- AKR1A1 (aldo-keto reductase family 1 member A1)
- ALPL (alkaline phosphatase, biomineralization associated)
- ANXA6 (annexin A6)
- APLP2 (amyloid beta precursor like protein 2)
- AQP1 (aquaporin 1 (Colton blood group))
- BGN (biglycan)
- C1R (complement C1r)
- CA7 (carbonic anhydrase 7)
- CACNA1E (calcium voltage-gated channel subunit alpha1 E)
- CAMP (cathelicidin antimicrobial peptide)
- CASR (calcium sensing receptor)
- CD70 (CD70 molecule)
- CD81 (CD81 molecule)
- CDK13 (cyclin dependent kinase 13)
- CGA (glycoprotein hormones, alpha polypeptide)
- CHRNA2 (cholinergic receptor nicotinic alpha 2 subunit)
- CHRNB3 (cholinergic receptor nicotinic beta 3 subunit)
- CNBP (CCHC-type zinc finger nucleic acid binding protein)
- COL11A1 (collagen type XI alpha 1 chain)
- COL14A1 (collagen type XIV alpha 1 chain)
- COL1A1 (collagen type I alpha 1 chain)
- COL1A2 (collagen type I alpha 2 chain)
- COL4A2 (collagen type IV alpha 2 chain)
- COL4A5 (collagen type IV alpha 5 chain)
- COL5A2 (collagen type V alpha 2 chain)
- COL6A2 (collagen type VI alpha 2 chain)
- COL6A3 (collagen type VI alpha 3 chain)
- CRIP2 (cysteine rich protein 2)
- CRYAB (crystallin alpha B)
- CSF2RA (colony stimulating factor 2 receptor subunit alpha)
- DHRS2 (dehydrogenase/reductase 2)
- DMD (dystrophin)
- DNM1 (dynamin 1)
- DRD3 (dopamine receptor D3)
- ELN (elastin)
- ENPP1 (ectonucleotide pyrophosphatase/phosphodiesterase 1)
- FCGR3A (Fc gamma receptor IIIa)
- FCGR3B (Fc gamma receptor IIIb)
- FGFR3 (fibroblast growth factor receptor 3)
- FUT4 (fucosyltransferase 4)
- GHR (growth hormone receptor)
- GOLIM4 (golgi integral membrane protein 4)
- GPC1 (glypican 1)
- GRIK5 (glutamate ionotropic receptor kainate type subunit 5)
- GRM8 (glutamate metabotropic receptor 8)
- GSN (gelsolin)
- GUCY1A2 (guanylate cyclase 1 soluble subunit alpha 2)
- HLF (HLF transcription factor, PAR bZIP family member)
- HOXA10 (homeobox A10)
- HOXB6 (homeobox B6)
- IFITM2 (interferon induced transmembrane protein 2)
- IFITM3 (interferon induced transmembrane protein 3)
- IGFBP3 (insulin like growth factor binding protein 3)
- ITGA8 (integrin subunit alpha 8)
- KCNJ4 (potassium inwardly rectifying channel subfamily J member 4)
- KMT2A (lysine methyltransferase 2A)
- LIFR (LIF receptor subunit alpha)
- LMNA (lamin A/C)
- LSP1 (lymphocyte specific protein 1)
- LTBP2 (latent transforming growth factor beta binding protein 2)
- LTC4S (leukotriene C4 synthase)
- MC5R (melanocortin 5 receptor)
- METAP2 (methionyl aminopeptidase 2)
- MFAP2 (microfibril associated protein 2)
- MFAP4 (microfibril associated protein 4)
- MGP (matrix Gla protein)
- MICOS10-NBL1 (MICOS10-NBL1 readthrough)
- MRC1 (mannose receptor C-type 1)
- MT1X (metallothionein 1X)
- MT2A (metallothionein 2A)
- NBL1 (NBL1, DAN family BMP antagonist)
- NFKB2 (nuclear factor kappa B subunit 2)
- NOVA1 (NOVA alternative splicing regulator 1)
- NPC2 (NPC intracellular cholesterol transporter 2)
- NR4A3 (nuclear receptor subfamily 4 group A member 3)
- PDE1C (phosphodiesterase 1C)
- PDGFRB (platelet derived growth factor receptor beta)
- PKD1 (polycystin 1, transient receptor potential channel interacting)
- PLD3 (phospholipase D family member 3)
- PPIB (peptidylprolyl isomerase B)
- PRMT2 (protein arginine methyltransferase 2)
- PTGER3 (prostaglandin E receptor 3)
- PTHLH (parathyroid hormone like hormone)
- PTN (pleiotrophin)
- PTPRS (protein tyrosine phosphatase receptor type S)
- PYCR1 (pyrroline-5-carboxylate reductase 1)
- RGS3 (regulator of G protein signaling 3)
- ROR1 (ROR family WNT receptor 1)
- S100A4 (S100 calcium binding protein A4)
- SELENOW (selenoprotein W)
- SERPINH1 (serpin family H member 1)
- SLC18A3 (solute carrier family 18 member A3)
- SORL1 (sortilin related receptor 1)
- SPARC (secreted protein acidic and cysteine rich)
- TCF4 (transcription factor 4)
- TGFB3 (transforming growth factor beta 3)
- TNC (tenascin C)
- TNXA (tenascin XA (pseudogene))
- TNXB (tenascin XB)
- VCAM1 (vascular cell adhesion molecule 1)
- VCAN (versican)
- XAF1 (XIAP associated factor 1)
- ZIC1 (Zic family zinc finger 1)
